Cardiogenesis
Homo sapiens, miEAA, TAM Function precursor

microRNAs (7):
hsa-let-7c hsa-mir-133a-2 hsa-mir-99a hsa-mir-1-2 hsa-mir-133a-1 hsa-mir-134 hsa-mir-1-1
